GO term: INTAC complex
Species: Caenorhabditis elegans
Database: Gene Ontology annotations
Description: A protein complex containing Integrator and protein phosphatase 2A core enzyme (PP2A-AC) that stably associates with the C-terminus of RNA polymerase II and promotes premature RNA polymerase II transcription termination.
Identifier: GO:0160232
Synonyms: integrator-PP2A complex
Parent terms: is a nuclear protein-containing complex
Aspect: cellular component
Evidence codes: IBA biological aspect of ancestor

Genes annotated directly (1):
- ints-7 (Integrator complex subunit 7): part of, IBA
